Nicotine_degradation
Rattus norvegicus, PANTHER Pathway, Enrichment Map gene sets

Identifier: P05914
Note: members projected from human orthologs

Genes (7):
Cyp2a3, Ugt2b7, Ugt1a5, Ugt1a2, Inmt, Ugt1a3, Fmo3
